# P-body

Organism: Homo sapiens
Source: Harmonizome dataset COMPARTMENTS Curated Protein Localization Evidence Scores 2025
Set type: cellular component
Association: protein-cellular component associations by integrating evidence from manual literature curation
Measurement: association by literature curation

Genes (83):
SHFL, MEX3B, DIS3L2, AJUBA, MOV10, WTIP, LSM14A, SQSTM1, FAM184A, PNRC2, IGF2BP3, LIMD1, ZFP36L1, MEX3A, GARRE1, NBDY, BTBD2, BTBD1, EIF4E, APOBEC3F, APOBEC3G, APOBEC3D, APOBEC3H, TOP1, YTHDF1,
YTHDF3, CNOT1, TRIM71, ZFP36, IGF2BP2, EIF4ENIF1, EIF4E2, EDC4, PATL1, LIN28A, YTHDF2, TRIM5, ZC3H12D, ZC3H12A, DCP2, AGO2, TNRC6A, DDX6, PUM1, IGF2BP1, RC3H1, PSMA6, CNOT3, CNOT7, PSMA4,
SYNE1, UBAP2, DCP1A, PSMA2, PSMC2, PSMC3, NANOS2, NANOS3, CNOT9, CAPRIN1, CNOT2, SAMD4A, APOBEC3C, APOBEC3B, LSM3, PAN3, LSM4, SAMD4B, EDC3, LSM6, DCPS, DCP1B, PATL2, LSM2, TNRC6C,
TNRC6B, LSM1, APOBEC3A_B, PNRC1, CNOT8, POLR2G, AICDA, NLRP4

Link: http://amigo.geneontology.org/amigo/term/GO:0000932
